Organism: Mus musculus
Source: Enrichr library ChEA 2022
Set type: target genes near binding peaks of a transcription factor in ChIP experiments
Resource: https://maayanlab.cloud/chea3/

Genes (196):
Abcg1, Acp6, Actn3, Adam17, Adam23, Adh7, Akap12, Amfr, Ankrd6, Anp32a, Ap1s2, Arl6ip5, Arrb1, Asb1, B3gnt7, Banf1, Bcat1, Bcl2l1, Bcor, Bmi1, Bphl, Bpnt1, Btla, Calca, Ccng2,
Cd38, Cdk2ap2, Cds1, Cdx2, Chmp2a, Cntfr, Cobl, Col18a1, Commd3, Cradd, Cryzl1, Csnk1a1, Csnk2a1, Cyp1b1, Cyyr1, Dab1, Dctn5, Ddah1, Ddx28, Dido1, Dll1, Dnajc6, Dnmt3l, Dpp4, Dppa3,
Dusp4, Dusp6, Echs1, Eefsec, Emb, Enah, Enc1, Eno1, Ephb4, Ephx2, Eras, Etv5, F11r, Fbxw11, Fcho2, Fgd1, Fgfbp1, Fignl1, Fn1, Frat2, Fscn1, Fundc1, Fut9, Fzd5, Gadd45g,
Gbx2, Ggps1, Gja1, Gjb3, Glul, Gng3, Grsf1, Gsta4, Gstt1, Hars2, Hck, Hdc, Hexb, Hmga2, Hoxa1, Hs6st2, Hsdl2, Hspb1, Id1, Ifitm1, Ifitm2, Igf2, Igfbp2, Impact, Ipmk,
Itga3, Itpka, Jarid2, Kctd9, Kif1b, Kit, Laptm4b, Lbr, Lrpap1, Lrrc2, Lrrc28, Map3k3, Mcf2, Mical1, Msx2, Mtss1, Ncam1, Ncoa3, Ncoa5, Nefl, Neurod1, Ngfr, Notch4, Nr0b1, Nsmaf,
Ntan1, Id3, Parvb, Pax6, Pcdh8, Pcyt1b, Pdgfa, Pdlim1, Phc1, Pmaip1, Pold3, Polr3gl, Pphln1, Ppp1r10, Prss8, Ptch1, Ptgfrn, Ralgps2, Rb1, Rbbp7, Rcn1, Rela, Rhob, Rpap1, Rpia,
Rras, Sall1, Sall4, Scarb2, Sfrp1, Spp1, Sh3gl2, Slc16a1, Slc2a3, Slc39a4, Slc4a2, Slc6a15, Slc7a3, Slc7a7, Slit2, Snai1, Snapc3, Snx13, Socs3, Sod2, Sox12, Spry4, Sqstm1, Stag3, Stat4,
Stk35, Stk38l, Sulf2, Sycp3, Syncrip, Thbs2, Thoc1, Tiam1, Tmsb10, Tnfrsf19, Tpd52, Trib2, Tspan9, Unc5b, Upp1, Vangl1, Vim, Vldlr, Wwtr1, Zswim1, Zwint

Set: NANOG 18700969 ChIP-ChIP MESCs Mouse
Study: PMID:18700969
